increased susceptibility to colitis induced morbidity/mortality
Mus musculus, Mouse Genome Informatics, Mammalian Phenotype annotations of single-gene genotypes

increased likelihood that an organism will display the expected moribund state caused by colitis upon treatment of an organism with intestinal inflammation agents such as dextran sodium sulfate (DSS)

Identifier: MP:0013298
Synonyms: decreased resistance to colitis induced morbidity/mortality; increased sensitivity to colitis induced morbidity/mortality
Parent terms: is a increased susceptibility to induced colitis; is a abnormal susceptibility to colitis induced morbidity/mortality

Genes whose perturbation gives this phenotype (18):
- Gpa33 (glycoprotein A33 transmembrane): Gpa33<tm1Jkhh>/Gpa33<tm1Jkhh> PMID:19856415
- Fem1a (fem 1 homolog a): Fem1a<tm1Seno>/Fem1a<tm1Seno> PMID:26439841
- Adamdec1 (ADAM-like, decysin 1): Adamdec1<tm1Dgen>/Adamdec1<tm1Dgen> PMID:27226416
- Tmem258 (transmembrane protein 258): Tmem258<tm1.1(KOMP)Vlcg>/Tmem258<+> PMID:27974209
- Rnf186 (ring finger protein 186): Rnf186<tm1Ktak>/Rnf186<tm1Ktak> PMID:27381925; Rnf186<em1Ktak>/Rnf186<em1Ktak> PMID:27381925
- Myo1d (myosin ID): Myo1d<em1Btlr>/Myo1d<em1Btlr> PMID:30279225
- Scgn (secretagogin, EF-hand calcium binding protein): Scgn<em1Ezb>/Scgn<em1Ezb> PMID:31663849; Scgn<em2Ezb>/Scgn<em2Ezb> PMID:31663849
- Zranb1 (zinc finger, RAN-binding domain containing 1): Zranb1<em1Shios>/Zranb1<em1Shios> PMID:36087511
- Camk2g (calcium/calmodulin-dependent protein kinase II gamma): Camk2g<tm1.1Irt>/Camk2g<tm1.1Irt> PMID:28319059
- Tlr5 (toll-like receptor 5): Tlr5<tm1Aki>/Tlr5<tm1Aki> PMID:25172014
- Fam3d (FAM3 metabolism regulating signaling molecule D): Fam3d<em1Wko>/Fam3d<em1Wko> PMID:33219235
- St6galnac1 (ST6 (alpha-N-acetyl-neuraminyl-2,3-beta-galactosyl-1,3)-N-acetylgalactosaminide alpha-2,6-sialyltransferase 1): St6galnac1<em1Len>/St6galnac1<em1Len> PMID:35303419
- Il19 (interleukin 19): Il19<tm2Vlcg>/Il19<tm2Vlcg> PMID:25794104
- Muc13 (mucin 13, epithelial transmembrane): Muc13<tm1.1Mamg>/Muc13<tm1.1Mamg> PMID:21636645
- Lypd8 (LY6/PLAUR domain containing 8): Lypd8<tm2Ktak>/Lypd8<tm2Ktak> PMID:27027293
- Mir139 (microRNA 139): Mir139<em1Jwli>/Mir139<em1Jwli> PMID:26859226
- Tnfaip8l1 (tumor necrosis factor, alpha-induced protein 8-like 1): Tnfaip8l1<em1Huwa>/Tnfaip8l1<em1Huwa> PMID:37459052
- Pls1 (plastin 1 (I-isoform)): Pls1<tm1Fri>/Pls1<tm1Fri> PMID:19321664
